positive regulation of hyaluronan biosynthetic process
Macaca mulatta, Gene Ontology annotations

Any process that activates or increases the frequency, rate or extent of hyaluronan biosynthetic process.

Identifier: GO:1900127
Synonyms: activation of hyaluronan anabolism; activation of hyaluronan biosynthesis; activation of hyaluronan formation; activation of hyaluronan synthesis; positive regulation of hyaluronan anabolism; positive regulation of hyaluronan biosynthesis
Parent terms: is a positive regulation of macromolecule biosynthetic process; is a positive regulation of carbohydrate metabolic process; is a regulation of hyaluronan biosynthetic process
Regulates: positively regulates hyaluronan biosynthetic process
Aspect: biological process
Evidence codes: IEA electronic annotation

Genes annotated directly (3):
- PDGFB (platelet derived growth factor subunit B): involved in, IEA
- NFKB1 (nuclear factor kappa B subunit 1): involved in, IEA
- EGF (epidermal growth factor): involved in, IEA
